# protein import into peroxisome matrix, substrate release

Organism: Rattus norvegicus
Source: Gene Ontology annotations
Aspect: biological process
Evidence codes: IEA electronic annotation; ISO sequence orthology; ISS sequence or structural similarity

The process by which the cargo protein is released into the peroxisomal matrix, following translocation across the membrane.

Genes annotated directly (2):
- Pex5 (peroxisomal biogenesis factor 5): involved in, ISS; ISO
- Pex14 (peroxisomal biogenesis factor 14): involved in, IEA; ISO

Identifier: GO:0044721
Parent terms: is a protein-containing complex disassembly; part of protein import into peroxisome matrix
